Gene list: PMC2583357__F1
Species: Homo sapiens
Database: Harmonizome dataset PFOCR Pathway Figure Associations 2023
Description: ALTERATION OF AKT ACTIVITY INCREASES CHEMOTHERAPEUTIC DRUG AND HORMONAL RESISTANCE IN BREAST CANCER YET CONFERS AN ACHILLES HEEL BY SENSITIZATION TO TARGETED THERAPY (Pathway Figure Optical Character Recognition, )
Study: PMC2583357
Link: https://pfocr.wikipathways.org/figures/PMC2583357__F1.html
Set type: pathway

Genes (10):
BAD, FOS, ILK, JUN, MTOR, PTEN, RHEB, SRC, TSC1, TSC2
